Organism: Sus scrofa
Source: Gene Ontology annotations
Aspect: cellular component
Evidence codes: IBA biological aspect of ancestor; IEA electronic annotation

Genes annotated directly (2):
- CASP10 (caspase 10): part of, IBA; IEA
- FAS (Fas cell surface death receptor): part of, IBA; IEA

GO term: CD95 death-inducing signaling complex
A protein complex formed upon binding of Fas/CD95/APO-1 to its ligand. The complex includes FADD/Mort1, procaspase-8/10 and c-FLIP in addition to the ligand-bound receptor.
Identifier: GO:0031265
Synonyms: CD95 death-inducing signalling complex; CD95 DISC; Fas death-inducing signaling complex
Parent terms: is a death-inducing signaling complex
